Organism: Mus musculus
Source: MSigDB 2026.2.Mm, Mammalian Phenotype Ontology

Members (5):
- Fgf10 (fibroblast growth factor 10)
- Trp63 (transformation related protein 63)
- Cyp11a1 (cytochrome P450, family 11, subfamily a, polypeptide 1)
- Kiss1r (KISS1 receptor)
- Ar (androgen receptor)

Gene list: MP_ABSENT_PROSTATE_GLAND
missing gland in males that secretes part of the seminiferous fluid
Exact source: MP:0001159
